# Regulation of Sensory Perception (GO:0051931)

Organism: Homo sapiens
Source: Enrichr library GO Biological Process 2026
Set type: genes annotated to a Gene Ontology biological process
Resource: http://www.geneontology.org/

Genes (13):
SMR3B, ZFHX2, OPRPN, SMR3A, ACP3, GPR171, SPX, MGLL, TAC1, PIRT, CCL3, TMEM100, TAC4
